Organism: Homo sapiens
Source: Harmonizome dataset HPO Gene-Disease Associations
Set type: phenotype
Association: gene-phenotype associations by mapping disease genes to disease phenotypes
Measurement: association by data aggregation

Genes (8):
- AKT1 (AKT serine/threonine kinase 1)
- AMER1 (APC membrane recruitment protein 1)
- ANTXR1 (ANTXR cell adhesion molecule 1)
- H19 (H19 imprinted maternally expressed transcript)
- IGF2 (insulin like growth factor 2)
- KCNQ1OT1 (KCNQ1 opposite strand/antisense transcript 1)
- NRAS (NRAS proto-oncogene, GTPase)
- PTEN (phosphatase and tensin homolog)

Gene set: asymmetry of the thorax
Lack of symmetry between the left and right halves of the thorax. (Human Phenotype Ontology, HP_0001555)
Link: http://compbio.charite.de/hpoweb/showterm?id=HP:0001555
